Organism: Homo sapiens
Source: Human Phenotype Ontology gene annotations

Genes with this phenotype in their diseases (2):
- LMNA (lamin A/C): Hutchinson-Gilford progeria syndrome (ORPHA:740, occasional)
- ZMPSTE24 (zinc metallopeptidase STE24): Hutchinson-Gilford progeria syndrome (ORPHA:740, occasional)

Phenotype: Carotid artery occlusion
Complete obstruction of a carotid artery.
Identifier: HP:0012474
Synonyms: Obstructed carotid artery
Parent terms: is a Abnormal carotid artery morphology
